Organism: Rattus norvegicus
Source: miEAA, miRTarBase mature

microRNAs (13):
rno-let-7a-5p, rno-let-7b-5p, rno-let-7c-5p, rno-let-7d-3p, rno-let-7i-5p, rno-miR-129-5p, rno-miR-138-5p, rno-miR-185-5p, rno-miR-223-3p, rno-miR-320-3p, rno-miR-378a-5p, rno-miR-382-5p, rno-miR-92a-3p

microRNA set: Vim
